# positive regulation of transforming growth factor beta receptor signaling pathway

Organism: Xenopus tropicalis
Source: Gene Ontology annotations
Aspect: biological process
Evidence codes: IBA biological aspect of ancestor; ISS sequence or structural similarity

Any process that activates or increases the frequency, rate or extent of TGF-beta receptor signaling pathway activity.

Genes annotated directly (3):
- flcn (folliculin): acts upstream of or within, ISS | involved in, IBA
- cited2 (Cbp/p300-interacting transactivator, with Glu/Asp rich carboxy-terminal domain, 2): acts upstream of or within, ISS
- rnf111 (ring finger protein 111): involved in, IBA

Identifier: GO:0030511
Synonyms: positive regulation of TGF-beta receptor signaling pathway; positive regulation of TGFbeta receptor signaling pathway; positive regulation of transforming growth factor beta receptor signalling pathway; up regulation of transforming growth factor beta receptor signaling pathway; up-regulation of transforming growth factor beta receptor signaling pathway; upregulation of transforming growth factor beta receptor signaling pathway
Parent terms: is a regulation of transforming growth factor beta receptor signaling pathway; is a positive regulation of transmembrane receptor protein serine/threonine kinase signaling pathway; is a positive regulation of cellular response to transforming growth factor beta stimulus
Regulates: positively regulates transforming growth factor beta receptor signaling pathway
